M16.9 Protein modification
Homo sapiens, BloodGen3 blood transcription modules

Module aggregate: A32
Method: co-expression across 16 blood transcriptome conditions

Genes (109):
HIF1AN, GOLGA2, IRF2, LOC649661, SLC23A2, WDR45B, BAP1, ROCK2, STAMBP, ARIH1, PPM1D, EXOC1, PPP3CA, FAM209B, EDEM3, R3HCC1L, ZSWIM4, LOC283874, ARSG, TSC1, SKI, GPC6, GOLGB1, KLC1, RIPOR2,
PPP1CA, HSD17B11, CORO1A, TSC22D3, STK35, PRKAG1, GALNT4, XRCC5, NR3C1, MCM9, MPPE1, PIGG, GOLPH3, SELENOO, KAT8, COG4, OGFRL1, LOC730740, REEP4, BAX, CXorf38, MARK2, CPNE1, ZNF350, NLRX1,
TBL1XR1, CMIP, TRMT1L, UBE3B, POLR2C, OGA, LOC648605, TYK2, DEDD2, CDC42, ABCG1, ZDHHC6, SH3RF3, AFTPH, CCNT2, POLD3, HTRA2, FLJ90757, CLIP2, BRMS1, FXR2, LDAF1, SETD1B, NPLOC4, BTBD7,
THOC2, ACTB, DMD, TRAPPC10, SLC25A14, MTHFR, LOC732425, KEAP1, TAFAZZIN, KLF6, NCOR1, KATNIP, WDR48, ACTR2, ESRRA, COQ8B, HS.324250, HS.554203, HS.568777, LOC643738, RNASET2, GBA2, TRIP11, NSF, IFFO1, DICER1, TIPE2,
AKAP8L, JMJD1C, TTPAL, DHRS7B, SERINC3, NKIRAS2, NIPBL
